Organism: Homo sapiens
Source: Enrichr library lncHUB lncRNA Co-Expression
Set type: genes whose expression correlates most with the named gene across public RNA-seq samples
Resource: https://amp.pharm.mssm.edu/lnchub/

Genes (100):
ADAM20, AFG2A, AGO3, ALMS1, ANKAR, ANKRD26, ANKRD61, ATXN1, ATXN3L, BDP1, BIRC6, BRWD1, C11orf65, CCDC144A, CCDC7, CDR1, CFAP47, CFAP54, CPLANE1, DDI1, DGKH, DIP2C-AS1, DNAH7, DSPP, ELK4,
EVI5, GCNT7, GDAP2, GPR21, GPR52, HAPSTR1, INO80D, IQCJ, KCNRG, KIAA0825, KMT2C, LCOR, LPP, MAK, MAP3K2, MBD5, NABP1, NFAT5, NOTCH2NLA, OCLM, OR14A2, OR1L4, OR1L6, OR51B6, OR51M1,
OR52B6, OR52E4, OR52E5, OR52E6, OR52E8, OR52H1, OR52N1, OR56B1, PBOV1, PHC3, PLEKHA3, POU5F2, PRSS48, RC3H1, RFX3, SHPRH, SLC7A11, SLC9C1, SPATA12, SPATA31G1, SPDYE1, SPDYE16, SPDYE5, SPRY3, TAS2R13,
TAS2R19, TAS2R3, TAS2R30, TAS2R31, TAS2R4, TAS2R50, TEX50, TNRC6B, TVP23C, TYW5, UBN2, USP45, VMP1, VPS13B, VPS13C, WDPCP, WDR74, WNT5A, ZBED6, ZBTB20, ZNF460, ZNF483, ZNF518A, ZNF587B, ZNF891

Gene set: FAM155A-IT1
